Organism: Homo sapiens
Source: Harmonizome dataset Rummagene Transcription Factor Associations 2026
Set type: transcription factor
Association: gene-transcription factor associations from automated text-mining of biomedical literature
Measurement: association by text-mining

Genes (45):
FEZF1, POU6F2, ZNF549, NFYA, E4F1, ZNF266, ZNF787, CUX2, KDM2B, DEAF1, ZNF860, ZNF526, PAX2, GBX1, ZNF621, E2F8, XPA, HMGN3, CXXC4, L3MBTL1, PA2G4, ZNF343, ZNF804A, INSM2, PITX1,
RHOXF1, SETDB1, CREB3L4, DPF3, ZNF420, ZNF716, FOXA2, ZNF41, FOXF2, MYNN, ZKSCAN7, ZNF326, ZIM2, HOXC10, VEZF1, SCMH1, ZNF730, KIN, KCMF1, TBPL2

Gene list: PMC12464728-HSR2-8-e71283-s008.pdf-368-RREB1_RREB1
Study: PMC12464728
